Organism: Saccharomyces cerevisiae S288C
Source: Alliance of Genome Resources disease annotations
Evidence codes: IEA electronic annotation

Associated genes (1):
- MRS6 (GTPase-activating protein MRS6): implicated via orthology, IEA based on CHM (Hsa)

Disease: Choroideremia
An X chromosome-linked abnormality characterized by atrophy of the choroid and degeneration of the retinal pigment epithelium causing night blindness.
Identifier: DOID:9821
Synonyms: CHM; choroideremias; progressive choroidal atrophy; progressive tapetochoroidal dystrophies; progressive tapetochoroidal dystrophy; TCD
Parent terms: is a X-linked monogenic disease; is a choroid disease; is a retinal degeneration; is a Hereditary Eye Diseases
